Gene list: Small Intestine - Terminal Ileum Female 30-39
Species: Homo sapiens
Database: Enrichr library GTEx Tissues V8 2023
Set type: genes expressed above or below average in a tissue or tissue sample
Resource: https://gtexportal.org/home/

Up-regulated or higher (100):
ADAM28 ADGRG7 AKR7L ALPI AMN ANXA13 APOA4 APOBEC1 BAIAP2L2 BANK1 BLK BMF BTNL2 BTNL3 C17orf78 CACNA1F CCL25 CCR9 CD19 CD1D CDHR2 CDHR5 CEACAM18 CEACAM20 CES2
CLDN15 CPO CTLA4 CXCR5 DEFA5 DEFA6 DGAT1 DNASE1 DPEP1 ENPEP FABP2 FABP6 FAM151A FAM177B FCRL1 FCRL2 FCRL4 GBA3 GPR152 GUCA2B GUCY2C HKDC1 HNF4G KCNJ13 MALRD1
MEP1A MEP1B MS4A10 MS4A8 MUC17 MUC3A MYO1A MYO7B MYRFL NAALADL1 NLRC3 NLRP6 OAT OPN1MW3 P2RX5 PARP15 PLCB3 PRAP1 RBP2 REG4 SCML4 SI SLC10A2 SLC13A2 SLC15A1
SLC17A8 SLC23A1 SLC28A2 SLC39A4 SLC51B SLC5A1 SLC5A9 SLC6A19 SLC7A9 SMIM24 SOAT2 TM4SF20 TM6SF2 TMEM253 TNFRSF13C TNFSF15 TREH TRPM5 TTC24 UGT2A3 VIL1 VPREB3 XPNPEP2 ZNF107 ZNF831
